# Tolosa Hunt syndrome

Organism: Homo sapiens
Source: Enrichr library Rare Diseases AutoRIF ARCHS4 Predictions
Set type: genes associated with a disease
Resource: https://amp.pharm.mssm.edu/geneshot/

Genes (200):
ABCD1, ACOD1, ACP5, ADA2, ADGRE2, ADORA2A, AIF1, ALDH3B1, AMPD3, AOAH, AP5B1, APOBR, ARAP1, ARHGAP31, ARHGEF2, BCL3, C1QA, C1QB, C1QC, C3AR1, C5AR1, CAPG, CASP5, CCDC17, CCL3L3,
CCR1, CCR5, CCRL2, CD14, CD163, CD274, CD40, CD68, CEBPB, CH507-9B2.1, CHMP4B, CHST11, CIMIP1, CLDN23, COXFA4L3, CREG1, CROCC2, CSF1R, CTSB, CTSD, CTSS, CTSZ, CXCL16, CXCL3, DHRS9,
DHX58, DNAH1, DRAM1, DTX2, EHD1, EMILIN2, ETS2, FAM3D, FCER1G, FCGRT, FERMT3, FFAR3, FLVCR2, FOLR2, FOSL2, FTH1, FTL, FUCA1, GAA, GAK, GNA15, GNS, GPR132, GPR84, GRAMD1A,
GRN, HCK, HLA-DRB1, ICAM1, IER3, IFI30, IFNGR2, IL10, IL10RA, IL15RA, IL1B, IL1RN, IL27, IRAK2, IRF5, ITGAX, KCNQ1, KMO, LACTB, LAIR1, LAPTM5, LGALS9, LGMN, LHFPL2, LILRB1,
LILRB2, LILRB4, LILRB5, LYN, MAN2B1, MAPKAPK2, METRNL, MGAT1, MMP19, MMP9, MOB3C, MS4A8, MVP, MYO9B, NFE2L2, NFKB1, NFKB2, NFKBIE, NINJ1, NIPAL4, NOD2, NPL, OASL, OGFR, OSCAR,
PFKFB3, PIK3AP1, PIK3R5, PILRA, PIM3, PLAUR, PLCB2, PLEKHO2, PLEKHS1, PML, PRKCD, PSAP, PTGS2, RAB20, RAB7B, RASL11A, RASSF4, RBM47, RELB, RNASE1, RNF19B, SBNO2, SCPEP1, SERPINB2, SH3TC1,
SIGLEC1, SIGLEC9, SIRPA, SLAMF7, SLC15A3, SLC2A6, SLC43A2, SLC44A4, SLC8B1, SNTN, SOCS3, SOD2, SPHK1, SPI1, SPSB1, SQOR, SRC, ST6GALNAC1, STAB1, STAT5A, STX11, SUSD6, TBC1D2B, TBC1D8, TBXAS1,
TCIRG1, TEP1, TFEC, TICAM1, TLR2, TMBIM1, TMEM127, TNF, TNFAIP2, TNFRSF14, TNFRSF1B, TNFSF13, TNIP1, TNIP3, TOM1, TPP1, TRAF1, TRPM2, TSPAN1, TYMP, TYROBP, UNC93B1, VILL, VSIG4, ZC3H12A
